Compound: OLVANIL
Species: Homo sapiens
Database: Probes & Drugs

Targets (14):
- CYP1A2 (cytochrome P450 family 1 subfamily A member 2): biochemical pActivity 4.7
- CYP2D6 (cytochrome P450 family 2 subfamily D member 6 (gene/pseudogene)): biochemical pActivity 5.5
- CYP3A4 (cytochrome P450 family 3 subfamily A member 4): biochemical pActivity 5.0
- GPR119 (G protein-coupled receptor 119): agonist; biochemical pActivity 5.1
- HPGD (15-hydroxyprostaglandin dehydrogenase): biochemical pActivity 4.6
- KMT2A (lysine methyltransferase 2A): biochemical pActivity 4.4
- LEF: biochemical pActivity 4.6
- MAPT (microtubule associated protein tau): biochemical pActivity 5.12
- MEN1 (menin 1): biochemical pActivity 4.4
- MTOR (mechanistic target of rapamycin kinase): cellular pActivity 5.33
- TP53 (tumor protein p53): biochemical pActivity 4.5
- TRPV1 (transient receptor potential cation channel subfamily V member 1): biochemical pActivity 6.77
- TRPV2 (transient receptor potential cation channel subfamily V member 2): biochemical pActivity 6.77
- TRPV4 (transient receptor potential cation channel subfamily V member 4): biochemical pActivity 6.77
